Organism: Homo sapiens
Source: Enrichr library Rummagene kinases
Set type: gene sets mined from supplementary tables of open-access papers
Resource: https://rummagene.com/

Genes (1824):
NOP53, TMEM42, RCBTB2, CTSL, SYS1, CMBL, PNRC1, BTF3, NIFK, STXBP3, SSPN, PFDN5, IRS2, GNPTG, CALM1, CCNG1, ACTR6, CAVIN1, PAPPA, RPL35A, TMED5, GINM1, PHOSPHO2, CEP44, RBBP7,
SIVA1, WNT5B, STON1-GTF2A1L, RPS27, KIZ, NFIC, SLC66A3, PTGR2, RND3, MT-ND2, INTS6, KCNAB1, FKBP5, RGN, TLE2, GLUL, RIF1, STEAP1B, NAALADL1, IL6R, MORC3, UBALD2, MLH3, PIK3C2A, CENPP,
CWF19L2, TRMT9B, MT-CO1, LAMB3, MYADM, PURA, CRYAB, BTBD6, RPL23, LPAR6, PTPN1, RSL24D1, PCGF1, CLTRN, NFKBIZ, HSP90AA4P, PKP2, TSPAN4, GIMAP8, HAUS4, ATAD3A, FHL3, H2AC20, MTUS1, LTN1,
CCDC59, ANO4, IMMP2L, PPP1R10, AOPEP, DENND2C, TGFBR3, SFN, CALHM2, SAA2, KLHDC8B, SPART, EIF2S3B, ZNF853, NDRG2, LMNTD2, HADHB, LMO4, NME3, LAYN, KRT14, SMDT1, DOP1A, TRIM28, DNTTIP2,
ATF3, LRRK2, TMEM59, RABGGTA, TMEM87A, KANSL1L, HELQ, CRTAP, GBP2, EZH1, CDK13, RPL36, NFAT5, ANXA1, PMP22, AQP3, ZNF292, PCMTD1, CREBZF, RPSA2, IL6ST, MTSS1, FUCA1, RAB7B, RPL37AP8,
RPS4X, PLCB4, UBL3, RPS2, TUSC1, RNF169, CFL2, RPL36AL, CLK1, EPDR1, TIPARP, TP63, NPFFR2, CYYR1, ANP32B, CRBN, ANKRD12, CIRBP, RPL26L1, RPS15, RHOD, ADHFE1, CCS, ACSS3, FOS,
ZNF708, BCL7C, GALNT17, AFAP1L1, ELP2, LPCAT3, STK38L, ARL14EP, C1R, LGALS3, CCDC47, CEP112, USP15, PDXK, CHCHD10, CERS2, GLS2, RNF8, SCNN1G, ANO6, GDF7, RB1CC1, NRTN, RSL1D1, TCEA3,
CLCN1, ISM1, RPL26, PHF1, NKTR, CERS1, SLC16A12, ADGRL4, FOXC1, TNC, RILPL1, WIF1, RPS28, ZNF90, SLC25A29, SEPTIN7, PDCD7, FLYWCH1, SCNN1B, ADARB1, MED13L, ZFP36, AKAP12, IER5, KDSR,
CDKN1C, RPL17, EIF2A, DMTN, RPL36A, HIVEP3, SNTB2, MPV17L, TRPM7, GMPS, SETBP1, TESK2, LEPROT, NFX1, EIF1AX, FCGRT, FCHO2, ANXA8L1, FAT3, PTPN13, ZNF728, ENPP5, EPC2, AKAP9, WLS,
THNSL2, H4C9, PLEC, CDV3, AKR1C3, ISG15, COX6B2, PTGES3, RPS3, ABCA1, TMEM91, MBD2, EIF1B, SULT1A4, TMEM168, GPATCH11, CITED4, ZNF595, ZNF716, RASSF8, PLK2, RABGAP1, ZFTRAF1, ASH1L, PACSIN3,
DSG3, FAM227B, P3H2, POLR1D, CDC5L, ECI1, SYNPO2, DSC3, JUN, CCL28, MYL9, RPL37A, UBE2M, HSD17B2, TSTD1, ERP29, CEP70, TCP11L1, SYPL1, MAOB, RPL21, AZI2, MAP3K4, CACYBP, ZBTB16,
PTEN, SH3BGRL2, EIF4B, EIF3G, MLXIPL, RAPGEF3, GABARAPL3, TNFRSF10A, NT5C, JUND, UBR2, LMNA, TESMIN, CASD1, AIG1, RINL, OTUD1, SLC25A36, LAMTOR4, RNPEPL1, CHMP4C, DNAJB4, ING2, SELENOM, SMC5,
TAF15, STOX1, HBP1, TCEAL3, CHMP2B, PARP10, NPEPL1, GIT1, TNFSF12-TNFSF13, FRMD4B, ZSCAN26, BPI, SAT1, HSPB1, MAGI2, RNASET2, SDCBP, ACBD6, RPS29, NIPSNAP2, LDHB, VAMP8, PTGDR, GNPDA1, LDHD,
PDCD4, CTNNAL1, FAM184B, LYRM1, CMYA5, BRD10, TMEM64, USP54, SOX18, FAU, PDE4A, PLEKHG2, DPY19L2, FXYD1, EXOSC8, KIAA1217, TGFB1I1, PPARGC1A, EXOSC6, GNG7, KDELR1, CDKN2AIP, PNISR, TLK2, PERP,
PIR, MRE11, EMP1, ACADVL, BEND7, CENPB, HPN, SUN2, TOR1AIP1, ATAD3C, SULT1A2, FAM3A, SERTM1, RPLP2, CYBRD1, IFITM2, CCDC28A, TUT4, AHI1, RERGL, FN1, MAP3K5, RPL11, FAXDC2, B3GNT5,
HIF3A, PRSS35, RPS25, CCDC71L, DPY19L2P1, UBAC1, HIF1A, H1-0, H1-10, MCCC1, NPTN, MCL1, KRT6A, PPP1R13L, GPR108, BTBD2, AKR1C2, PEBP4, LZTS2, DIS3, WDR45, COL17A1, EFEMP2, DCXR, RPS13,
SNX2, FLOT1, ABHD5, HEXB, SPAG9, MAN1C1, SRSF7, PLEKHF1, TENM2, MALT1, RNF215, RRAGA, SORBS3, OXR1, TMEM54, TRIM52, TLE5, PTGS2, HIVEP1, HSD17B12, SMIM7, IER2, LAMA3, NEDD4, PIK3CA,
ACTA2, ZFC3H1, KLHL24, NFKBIL1, SURF1, TRMT5, MICA, ZNF786, KHDRBS3, COX7A2L, KRT32, CALN1, TMEM237, EYA4, EIF3D, NDUFAF6, MROH1, TGM1, ARHGAP22, RRAS, UBXN1, REEP5, OARD1, IKBIP, PLSCR4,
SORCS2, GALNT1, ATP6AP2, KRT7, THUMPD1, PYGL, RPLP0, HSP90AB1, MVB12A, SARAF, ZMYM5, DST, ZNF622, ZNF395, MED27, CASTOR2, RPSA, AAK1, ROCK2, KCNG1, HSPA2, DPH6, PYURF, ANXA3, MZT2A,
SPRYD7, GSN, DVL1P1, CFAP36, AKR1C1, KLHL13, RPL28, TAF1D, TMEM74, CD46, NUMA1, RPLP1, BRI3, SPEF2, KRTCAP3, PARVB, TMEM43, RTN4, LIFR, SIPA1, ERRFI1, CD151, RBM33, MBIP, CNBP,
GJA1, H4C13, EPB41L2, GALNT18, ARG2, MICOS10-NBL1, LRIG3, WDR11, SIX2, SNX16, MT-ATP8, TMEM14C, PUM3, AXL, SERPINF1, PEX1, ZBED6, CDYL, COBLL1, TMEM150A, MIGA1, IMPDH2, DHRS4L2, RPL9, GABARAP,
PHYHD1, ACBD4, AK5, PHLDA1, BBOX1, SLU7, BLTP1, SIN3B, WDR74, COQ8A, TLE4, CCDC66, ANG, INTU, GYPC, H3-3A, CPE, PGGHG, HLF, GRAMD1C, PTPRG, H2AC8, KRT222, FIBIN, PGAP4,
DMKN, FAM161A, ANXA2, IGFBP2, ZNF490, NTRK3, NT5C3B, CMTM8, NFE2L1, CAPN2, SULF2, GPNMB, GIMAP7, LY6E, STX11, IQCB1, FEM1B, ABTB1, FBXO4, OSBPL6, B4GALT1, TMEM14B, ZNF148, CHD9, SRSF5,
ATP8A2, NRP1, GRAMD2B, MCPH1, DUSP6, PTMS, PLRG1, PTPN14, SYF2, IFT140, DAB1, UXT, DDX42, CASP1, ABCG1, ARHGAP29, STON1, RYR1, ZDHHC17, HSPA1A, TPT1, RYR3, MCAM, SLC25A12, CSRP1,
ANPEP, ATF1, RPS27A, RPS8, NSA2, CFB, ADH5, GCC2, OSER1, WASF3, EBAG9, AASDHPPT, RPL8, N4BP2L2, GSTP1, CEBPZOS, NUP98, EEF1D, TNFSF10, MT-CO2, SELENOW, GSTM3, MARVELD1, FOXP1, SLC27A6,
EMP3, SP100, H2AJ, KHDC1L, FBXL3, FBL, DDX50, ECHDC3, DIPK2A, PPP4R3B, PAWR, IFRD1, TMEM221, NDE1, SFRP1, APPL1, UPF2, UBA52, FOCAD, NOC3L, SLC38A2, ZFP36L2, FAM50B, GCNT1, CORO6,
CPSF4, HSBP1L1, SNIP1, THAP12, PCYT2, TCEAL1, NEDD9, FAM162A, SMAD9, ADORA2B, DUSP23, QKI, MIPOL1, TEX264, CAV2, PAX9, ETS1, OCIAD1, SH3GLB2, TACC1, PLPP3, ST13P5, GBP1, OPLAH, PJA2,
FHOD3, GPN3, LTBR, KLF15, PRNP, H4C14, CPNE3, LRP1, CCL23, IL11, SETD7, MT-ND3, JDP2, EHD2, AUH, DENND4C, H4C5, NMRK1, WDR13, KCNC1, ADI1, L3MBTL1, SLC38A1, ATP1A1, CTSV,
POR, FAHD2A, RGS2, SLC25A3, CCN2, SLC45A4, LETMD1, SEMA4A, HTRA1, EIF1AY, CBLL2, SULT1A1, EYA1, DPYS, MIMS2, CTDSPL, NR2C2AP, ATP6V0E1, DENND6A, OSMR, ALG13, FRA10AC1, ISYNA1, HDLBP, ACTN1,
GDNF, ZNF524, PIGV, NFE2L2, PCYOX1, KMT2B, RMDN2, PLEKHF2, DIMT1, HACD4, KLF4, ALDH1A1, CASTOR3P, PROSER2, NOSTRIN, MYOF, EIF3B, CCL15, RNF39, MBNL1, FKBP8, RPL3, ANXA13, APH1A, PDE4C,
F3, PNRC2, CSNK2A2, EEF1B2, KRT6B, FAM13C, RPS26P11, FAM107A, ENPP1, LY6K, ARHGAP10, H2AC21, FN3KRP, CILK1, GNMT, NUDT3, NNMT, TGFBI, HOMER3, HDDC2, RIC3, AFF1, FSIP2, KCNQ5, H2AC12,
TMEM14EP, SHE, MYG1, INVS, RDH14, SOBP, BST2, TMEM238, ESD, IGFBP5, ITGB4, NRG1, TCEAL5, PSMG4, IDNK, CBLL1, SERINC3, IFITM1, ABLIM1, NUDT4, PCF11, ZNF880, POLK, ZNF706, ITGA6,
SAV1, PSAT1, OSBPL1A, LRRC2, IRAK4, BCL2L10, KLF13, RPL29, FERMT1, RPS5, PAXIP1, RHOU, CDC40, MYSM1, RAB12, PHF20, CCDC91, CACHD1, GNAS, GSTO1, RPL22, CNKSR2, TSPAN2, MAFF, ENOX1,
PALM, MCFD2, ITGB1, AMD1, BEX2, PLEKHA5, CD14, USP31, NPR3, ATAD3B, CTDSP1, ZNF787, CEBPZ, TLN1, NACA, ARHGAP26, DHRS4, GAPVD1, SLC35D2, ZYX, ATF4, ITGB3BP, SETD6, NBL1, SSR3,
RNF13, UBC, RBM43, NR2F2, COMTD1, NCKAP5, H4C8, PLCB1, EXPH5, ELMO3, ZNF483, CD79B, PHKA1, ERLIN2, PLEKHH1, AVPI1, PKN2, TCEA1, PSME1, KHDC1, TPM2, OGFR, BDH2, CSDE1, GXYLT2,
ORMDL1, DNAJB1, GPAT3, RAPGEF5, MAP7D3, SHPRH, APLP2, DDIT4, TPT1P8, SAP30L, DDX3X, THRA, CAMLG, FHL2, WASL, SAT2, SERPINB1, EIF2D, SUPT3H, USE1, GALNT15, TBC1D15, KCNJ2, HYAL1, ALKAL2,
RACK1, ZNF732, NOL8, EDN3, SLC9A9, CAST, OGFRL1, IFIT3, CREG1, RNPC3, MXRA7, DSTN, CREBRF, LONRF1, DEPTOR, GSTO2, CACNB4, DZIP1L, MPHOSPH8, CRYBG3, IGBP1, KRIT1, ZMYND11, FRAT2, ADRA2C,
MAOA, HCFC1R1, EDA, TMEM220, GMPR2, SH3BP5, MPPED1, SLC38A4, VPS36, STAG2, HPS1, LTB4R, SP3, XPC, TNFRSF10C, MAP2K4, PHGDH, RNH1, KANK1, MYO1D, ACOT9, RNASE4, IGFBP7, CPNE8, UACA,
CCDC122, EIF2AK2, ANKRD9, UNC50, ZNF117, ALDH2, SHANK3, TKT, MT2A, RPS6, ARHGAP5, STEAP1, CEBPD, PCDH9, TMEM115, UTP23, UTP14C, AQP1, KLHDC1, C3, TRNP1, ORAI3, UMAD1, POLI, SORBS2,
TKTL1, SRRM2, ANKRD6, FANCE, CD9, ZRANB2, GABARAPL1, FYB2, CLU, USP53, YBX3, CFH, BTG1, CHRDL1, SOX15, SERPING1, OAS1, KRT19, CCN1, DLK2, SCARB1, RSBN1L, COPS2, CNTN4, ZNF638,
RPL12, NRBF2, GOSR1, KIF2A, HERPUD1, PDLIM1, ARHGEF5, TP73, HECTD2, MT-CO3, RNF135, TMC4, RPL18A, RWDD4, RPLP0P6, RAB38, SON, LPCAT2, FAM110D, CSNK1G1, HCAR2, PTGR1, MBTPS1, PRP4K, PALLD,
FBXO21, CTBS, LDLRAP1, TRIM61, HSPA1B, LCA5, PELI3, CTDSP2, DPY19L2P2, H4C15, SCARA3, AMOT, PRDX1, PPP1R35, FARP1, NT5DC2, STX17, SLC2A9, NR3C1, RAB4A, RAB13, IL1R1, VPS51, PPP1R14C, PHB2,
NUPR2, TSC22D1, TTC32, DDIT3, GRTP1, FAHD2B, SEPTIN10, XAF1, TRAF3IP2, BCAR3, MPG, TNFSF4, AKAP7, MACF1, PRKAG2, CNOT12, UBE2B, SEPTIN1, UFD1, TST, ALDH6A1, SORBS1, ST3GAL1, RASA3, DKK3,
SLC66A2, RPS23, BOC, ECE1, FBXO9, H4C4, PPP6R2, ITM2B, SLC41A3, HYI, KRT15, CYP2U1, EGR2, MLLT1, SDHD, STING1, S100A2, NRG2, WBP1L, BOD1L1, CITED2, NAA16, CCDC3, URI1, CEP295,
MARF1, CCBE1, IGBP1C, RSRP1, JAGN1, RPL32, GHR, MYRIP, H4C1, MAP3K6, SOS2, RASL11A, COL7A1, RPL19, DCN, DUSP1, ADM, POGLUT3, TOMM7, CATSPERG, USP25, OVOL2, SYDE2, PAXBP1, CA4,
SOCS3, BRD1, SPATA6, TSLIG3C, UPK1B, ARHGAP20, ANAPC16, SMC3, PANX2, SLC27A3, COPZ2, NXPH3, FOXO3, EIF3M, PTGER4, AR, CHURC1, PSMC5, EIF1, BEX1, ZBTB4, BEX4, IFITM3, FOXG1, SUGT1,
IFI44L, SLC1A5, NUPR1, CIB1, ZNF521, ZFYVE9, EIF2AK4, HSD3B7, DNAJC19, RPL15, TMEM109, ARMCX1, CCNL1, MSH3, PRDX6, SPOP, FOSB, CYP17A1, PHF3, ANKRD55, DHRS4L1, RILPL2, RPS16, TRIP10, ANKS1B,
TXLNG, ENTR1, MT-ND5, INTS11, SHFL, H4C3, EAPP, MICB, HEXD, SPSB3, ISL1, ETFDH, FBXO27, APOH, EGFR, PCNP, ZMAT1, GPRASP1, MZT2B, EFHC1, PRKCA, SULT1A3, ST13P4, LIPT1, BHLHE41,
NMB, ZC3H6, RPL37, PLEKHA3, PTCH2, RAB14, TGFBR2, KIAA1755, TMEM100, NOXA1, LAMB1, ZFAND1, SLK, RPL7A, TNFRSF10B, PDGFC, MSANTD3, ATP5F1D, FBLN1, YAE1, RPL18, MACROD1, XRRA1, CEBPB, GABRE,
RPP25L, GNL1, SLC16A7, ECSIT, ST13, CFD, RPS9, TCP11L2, NDUFAF2, LCN6, NUP54, GALNT5, PMM1, FBXO2, DNAJC4, EIF3H, FHIT, COX11, GSTM5, GIPC2, IQGAP1, TSC22D3, ZHX3, C1D, FOXJ3,
H4C2, RPS21, CD81, SWAP70, SYTL4, FGGY, SNAPC1, ITGA10, ZNF641, TREM2, ARHGEF28, SETMAR, DALRD3, SCNN1A, ZBTB38, SERPINE1, LIN7C, KCTD6, CERT1, RPS26, LIMA1, GATAD1, UTP14A, ANKMY2, DVL1,
KIN, GTF2B, CDH13, CENPC, YTHDC1, MTCH1, TMEM204, RPL24, NTN4, UQCRB, EIF3E, ACADL, TAGLN, FXR1, OLAH, EPHX2, NSRP1, CTH, GPR87, C1GALT1, EPAS1, WASF2, ITPR3, H3-5, C5AR1,
IER3, HCAR3, RPL39, SLC25A28, ARFGAP2, TIMP1, CDCA7L, RPL5, FBXW11, MGST1, CCT4, ESCO1, COL8A1, SUCLG2, ARID4A, DUSP2, DNAJC21, CNN2, H2BC18, RPL23A, PARD3, KAT8, TNS2, CGNL1, AKR1A1,
IFIT1B, CAPN7, BRIX1, DMRTA1, FBXO44, TNFSF14, ART5, CDCA7, AGPAT2, OTULIN, STXBP6, TMEM101, TATDN1, CLDN5, GSTM2, UPF1, RPUSD4, ANKAR, NABP1, ACSM3, FZD4, RPS11, C2CD4B, SLC8B1, MYCBP2,
TNS4, EGFL7, CDKN1B, C1RL, ING5, SBDS, ACOX2, RPS12, CHD3, PHLDB2, KLK11, ZNF18, PPIL4, TIMP3, TET2, CTSF, CTF1, SLC26A11, ZFHX3, ZNF726, EIF5, SYNGR1, ARHGAP6, ACAT1, ARID5B,
LTC4S, CPT1A, ELF2, TNFRSF21, FBXO17, AIP, PLXNA2, GGNBP2, RPL10A, DPYD, THEM4, SLC20A2, RASSF9, ESR1, PPFIBP1, POLR3GL, DDR1, CSTA, CCDC51, LYSMD2, RFNG, SAA1, XKR9, H4C6, ZNF322,
ZC2HC1A, PINK1, BTG2, ACP5, FOXO1, CALCOCO1, MACROD2, TRIM50, TRMT11, RPS24, FMO5, ITGA2, PPWD1, GOPC, ANKRD49, ECH1, TBC1D2, CIBAR1, LPAR3, GADD45B, ANXA8, RPL14, SPHK1, HAP1, SACK1B,
CAMP, UQCC5, MYBPC1, NAGPA, BZW1, RPS19, EXOC3, IFIT1, PLP2, ZNF639, GNAL, RPS3A, ZNF775, TAMALIN, CNOT6L, THRB, EGR1, ZFX, CNTLN, JMJD1C, ZBTB44, CES4A, TIMP4, RAPH1, AHNAK,
DGKH, SGF29, SGCZ, CRNKL1, RESF1, PEX16, LRP1B, PEG10, FHIP2A, RFC1, ABHD17A, NADK, MAP2K2, FAT1, MT-ATP6, PDE1C, TOMM20, TNFAIP8, JAM3, ECI2, LRPAP1, KAT2B, MRPS18C, EMC3, NFIL3,
HRH1, MET, KATNA1, XPR1, DDX54, SAP18, CHPT1, MAML3, CLIC1, S100A10, IER5L, DEXI, TPR, EXOSC9, H4C16, MEIS2, ALKBH7, TARS3, JUNB, MAP3K3, UGP2, NOB1, MBD6, ACSL3, AKAP8L,
ARL4A, RPL30, SOCS2, TMBIM4, CRIP1, TAF1B, ALDH3A2, LOXL4, RIOK3, GAS1, AATF, SCAPER, TCN2, STAG1, CAT, CAPN12, MTARC1, SLC25A38, POLR1E, TIGD5, ARHGAP24, NSUN6, PTPRA, NCOR2, DEK,
PRSS23, SLC27A1, USP7, NFATC2, MRPL40, GLRB, EIF2S3, MXI1, MT-CYB, SLC6A1, XPA, PDE1A, HBEGF, EGR3, KLF9, GALNT3, SESN1, IRF9, ADGRA3, FAM76B, RBIS, B4GAT1, HEXIM1, GSDME, ZFP62,
EMC2, RYK, ZNF655, LRG1, GOLGB1, RPL13, CBR1, RRAGB, ANXA2P2, PIK3R1, TGM2, GSTM4, TNFRSF10D, CALD1, REV3L, RFLNA, SPRY1, NUCKS1, RRP1, CCND3, TNFSF12, MIER1, H2AC4, MT-ND4L, IDS,
SH3YL1, PYHIN1, RGS14, THUMPD2, H4C12, RPS14, CPQ, RPS7, H2AX, BCAM, GSTM1, FOXN3, EVA1C, DHRS3, COL4A6, HSD17B11, PMPCB, CDC50B, EEF1A1, DNAJA1, RNF212, EMB, DEF6, PDE2A, SFXN4,
CCDC68, CIRSR, RGS9, AKR1C4, CCNB1IP1, CPVL, ROM1, MAFB, PXK, SGCE, FGFR1OP2, LMO2, TENT5C, MNDA, TRIM23, TRIM35, DSG2, EIF3K, VSNL1, PRRG2, PRRG4, KYAT3, IGFBP4, KRR1, FTL,
ALDH1L1, PCDHGA5, SNCA, PGRMC1, ARRDC2, SEMA3E, KRT5, PDE4D, LNX1, METTL23, SERGEF, FGFR2, TMEM14DP, YPEL3, SVIL, TMEM38A, ZNF219, RASSF6, RPS6KA1, VEZF1, RAB34, RPL34, TP53INP1, ZNF280D, PER1,
GSAP, SLC7A3, GIMAP1, FAM185A, RPS6KA5, PPP1R12A, FAM234B, DTWD1, SMIM19, DOCK11, POU3F1, ZNF358, ZFPM1, MT1X, FLRT3, EEF1A1P5, FES, TACR1, CHADL, CLIP4, PSMD9, H4C11, RPL7, PLXNB1, NDUFC1,
SEC62, MEX3B, TMX4, ATP8B4, IGF2R, MBD4, MT-ND4, ATRX, UFSP2, SLC3A2, RPL6, LARP7, SPIDR, HTR2A, MYL12B, PPP1R15A, EIF4A2, DDRGK1, LPIN3, NFKBIA, TMEM243, TECR, MED30, ADCY2, TGOLN2,
EBPL, CAMSAP2, TMEM259, ARFRP1, ANXA4, MATCAP2, EIF3L, JAG1, HSP90AA1, MGAT4B, CTSZ, SNAI2, CCDC174, EID1, FGF22, KLF2, RSBN1, RBBP8, CAV1, MYLIP, KRT6C, GAL, SOD1, ENPP3, PBX3,
DDB2, MT-ND1, PRPSAP1, CYSTM1, VEGFB, KBTBD3, DDX17, S100A6, CLK4, BORCS7, CHST9, CAVIN2, IGFBP6, TP53I13, ETS2, PATJ, RPL38, HEBP1, NPM1, SOD2, CFAP68, PCM1, PDK4, TXNIP, GBP3,
ZNF334, FBXO32, HACD2, EEA1, ZC3HAV1, NR4A1, CBX7, GPD1L, RPS10, HSP90AB3P, RPF2, TDRD3, SPARCL1, ARHGAP21, CTBP2, RETREG1, PER3, KITLG, ABRAXAS1, RBPMS, VPS13C, PRXL2A, SDK1, IFNGR1, ISCU,
SLC16A11, PTPN12, TMTC1, MED23, SELENOP, EFEMP1, PMVK, ETV3, MINDY3, PRKCE, USP34, C1S, PIGH, NFIX, JADE2, CALCOCO2, ITGB5, BEND5, SNX7, KRT17, DDX59, PXDC1, RBM22, SGCA, RPS18,
CLIC5, PDCD10, AHCYL2, KLF5, CYP3A5, HIPK3, ZNF718, ACACB, CDC14A, DYNC2H1, ZNF394, MYL12A, CFAP97, SRFBP1, NDRG1, SRGAP3, TSPYL2, EIF3F, LMO3, EEF1G, AHCY, BLVRB, MTMR11, NOA1

Gene list: PMC7889611-41467 2021 21346 MOESM6 ESM.xlsx-Immature TEC-Supplementary Data 2 Marker Genes For Epithelial Clusters TEC
Study: PMC7889611
